Gene set: Signaling by activated point mutants of FGFR3
Species: Homo sapiens
Database: Harmonizome dataset Reactome Pathways
Link: http://www.reactome.org/PathwayBrowser/#/R-HSA-1839130
Set type: pathway
Association: protein-pathway associations from curated pathways
Measurement: association by literature curation

Genes (12):
FGF1, FGF16, FGF17, FGF18, FGF2, FGF20, FGF23, FGF4, FGF5, FGF8, FGF9, FGFR3
